Regulator: SMAD4 (SMAD family member 4)
Organism: Homo sapiens
Source: RegNetwork

Targets (207):
ACVR1B, AHR, AKR1B1, AKT1, AP2B1, APBB2, APOB, APOC3, AR, AREG, ARFRP1, ARL5B, ART4, ATF2, ATF7IP, BAMBI, BCL2, BGLAP, BGN, BRCA1, BTRC, CAMK2G, CCL2, CD59, CDKN1A,
CDKN2B, CEBPB, CHEK1, CITED1, CNKSR1, COL7A1, COPS5, CREBBP, CSH1, CTCF, CTNNB1, DACH1, DCP1A, DCP1B, DLX1, DNAJB2, DOK1, DVL1, E2F4, E2F5, ECSIT, EDN1, EEF1A1, EID2, EIF2AK4,
EP300, EPO, EPX, ERBIN, ESR1, ESR2, ETS1, EWSR1, FBLN1, FBXO30, FBXO32, FBXO34, FN1, FOXG1, FOXH1, FOXO1, FOXO3, FOXO4, FSHB, FSTL3, GADD45B, GLI1, GLI3, GPNMB, HDGF,
HDLBP, HMG20A, HNF4A, HOXA9, HOXC8, HP, ID1, ID2, ID3, ID4, IHH, ITK, JUN, JUNB, JUND, LEF1, MAPK1, MAPK13, MAPK3, MAX, MEF2A, MEX3B, MYC, MYOD1, NAT8,
NEK6, NELFCD, NKX2-1, NKX2-5, NOTCH4, NRAS, NUAK2, NUP214, PAK1, PAPPA2, PARD3, PBK, PIAS1, PIAS2, PIAS3, PIAS4, PITX2, PLK4, POR, PRKAR1B, PRKAR2A, PRPF40A, PSG2, PSG9, PSMD11,
PTGS2, PTHLH, RAB13, RAB25, RAB2B, RAB34, RAB38, RAB3B, RAC2, RALA, RASD2, RASL12, RBL1, RBL2, RFX1, RHEBL1, RHOD, RHOG, RHOJ, RIPK2, RMND5B, RPL28, RPS27A, RRAS2, RSPH14,
RUNX1T1, SASH3, SERPINE1, SKI, SKIL, SMAD1, SMAD2, SMAD3, SMAD4, SMAD5, SMAD6, SMAD7, SMAD9, SNIP1, SNRNP70, SP1, SPTBN1, SQSTM1, STK11IP, STK35, STUB1, TCF7, TCF7L1, TCF7L2, TCTA,
TDG, TENM3, TFDP1, TFE3, TGFB1, TGFBR1, TGFBR2, TGFBRAP1, TIMP1, TM9SF2, TNC, TNNC1, TOB1, TRAP1, TSSK3, UBA52, UBB, UBE2I, UBE2L3, UBE2Z, UCP2, UHRF2, USB1, USP9X, VIP,
XPO5, ZBED5, ZFP36, ZMYM2, ZNF423, ZNF521, ZNF8
